Gene list: tRNA 5'-leader removal
Species: Homo sapiens
Database: Harmonizome dataset GO Biological Process Annotations 2023
Description: Generation of the mature 5'-end of the tRNA, usually via an endonucleolytic cleavage by RNase P. (Gene Ontology, GO_0001682)
Link: http://amigo.geneontology.org/amigo/term/GO_0001682
Set type: biological process
Association: gene-biological process associations from curated gene annotations
Measurement: association by literature curation

Genes (13):
- POP1 (POP1 ribonuclease P/MRP subunit)
- POP4 (POP4 ribonuclease P/MRP subunit)
- POP5 (POP5 ribonuclease P/MRP subunit)
- POP7 (POP7 ribonuclease P/MRP subunit)
- PRORP (protein only RNase P catalytic subunit)
- RPP14 (ribonuclease P/MRP subunit p14)
- RPP21 (ribonuclease P subunit p21)
- RPP25 (ribonuclease P/MRP subunit p25)
- RPP25L (ribonuclease P/MRP subunit p25 like)
- RPP30 (ribonuclease P/MRP subunit p30)
- RPP38 (ribonuclease P/MRP subunit p38)
- RPP40 (ribonuclease P/MRP subunit p40)
- SSB (small RNA binding exonuclease protection factor La)
